hsa-miR-4530
Homo sapiens, Harmonizome dataset TargetScan Predicted Conserved microRNA Targets

Link: http://www.targetscan.org/cgi-bin/targetscan/vert_70/targetscan.cgi?mirg=hsa-miR-4530
Set type: microRNA
Association: target gene-microRNA associations predicted using conserved miRNA seed sequences
Measurement: association by computational motif search

Genes (541):
FBXO11, GPT2, GPR15LG, NAV2, JUNB, TYK2, LMO3, PTCD3, MEF2C, DOCK1, NECTIN4, RAPH1, CDV3, BAMBI, LEMD2, PLG, MNX1, CH25H, ZZZ3, CYB5B, UBFD1, TSPYL1, MYPN, ELAPOR1, CAMTA1,
EMG1, ARHGEF3, LRRC59, NKX2-1, FDXR, RNF141, NDUFA2, KYAT3, PANK1, PODXL, BMPR1B, TUBGCP4, ARHGAP32, HPSE2, AAK1, ZFAND3, TRIM39, B4GALT3, COA7, CD300LB, HDAC9, PCNX3, SLC30A7, ASPG, TMEM44,
STAG2, PNCK, PRKCG, ARHGAP42, GPX2, TPM3, SALL1, RTKN, VASH1, ANKLE1, SLC35D1, AMT, COA3, BAGE5, HERC3, IRS2, ZDHHC2, DACH1, SET, BAGE4, ZNF24, TMIE, ERG28, PPP1R1A, LINC03040,
KIF2A, FOXP4, INSM1, TMPRSS2, BAGE2, ERC1, BAGE3, CCN4, RNFT2, CCNYL1, PPP1R3F, UBE2K, BSN, ADARB2, MEGF9, SFMBT1, SPOCK3, SLC1A2, TMEM37, CCNQ, TOP3A, RBM48, SZT2, BCAS3, TPPP3,
ASCL2, TEX19, PRODH, SLC7A8, ARHGAP24, CHST7, COQ9, KCNJ11, ALPK3, RPUSD4, ITGAM, KCNN4, RASAL1, SON, RASA1, DDX6, INSYN2B, IGF1, MSL2, NIPSNAP1, ORC4, ENY2, RNF14, ADGRG5, ARPP21,
PRRC2C, GFAP, COL12A1, ATP6V1C2, RAB11FIP5, RPIA, TOX4, PATL1, RUNDC3B, NCAPH, DCUN1D1, CLASRP, INPP5B, HYCC1, HAPLN1, ADAMTS18, PRRX1, SHISA6, ZDHHC15, NRAS, KCND1, BCO2, RICTOR, ARAF, NKAPD1,
CALM2, DPF1, DUSP16, LRCH4, PSEN2, ADAMTS15, CAMK2G, TXLNG, SEMA4F, GOLPH3, PURB, TGFBR3, FKBP10, NHSL1, AHCYL1, ATXN7L3B, EHD3, MAPKAPK3, MYRF, IQSEC2, PTP4A2, ATP2C1, UBL3, RASSF5, GRIN1,
NFATC1, TCTN3, AAR2, ZBTB20, PSD3, COMMD9, KDM6A, CNOT2, HAS2, NRP2, RGMA, ADAMTS14, TLN2, MTUS1, NLGN2, RNF183, ATXN7L3, HMGXB3, PIM1, TCTA, SLC35E2B, ASIC1, SLC7A1, MN1, ERAL1,
PIK3R1, CYP27B1, COL1A1, SRGAP3, TBC1D2B, CPSF4, PGF, RASGEF1B, ARHGEF4, NCAN, NRXN2, GPD2, FAM193B, FBXO44, TMEM41A, TMTC1, PCARE, SMARCD2, GGT6, PPTC7, LGALSL, SNX13, FGFR2, CSMD2, PEG10,
ITGA10, MYT1L, PRDM15, BRK1, YAF2, SLC35F5, CCDC190, PIK3AP1, ARHGEF10L, M6PR, SEMA5B, MAP6, ETS1, PRR15L, FAM163A, CCDC126, ARPC1B, RAPGEF2, RBM24, IRF2BPL, LRBA, CX3CL1, ARL5A, TPM4, RAB34,
NFIA, CDIPT, CARHSP1, DGKB, FNDC5, OSBPL7, FOSB, PIK3CG, MARK2, DNAJA4, KCNA4, ZKSCAN2, EN1, SPATA21, OSBPL3, STYX, MMP2, ARHGAP17, RANGAP1, JDP2, LRRC7, DCLK2, UBE2Q1, CLDN4, WWP1,
TEF, WAPL, TIMP2, RAB15, SYN2, VGLL4, SLC30A4, DCAF12, MPDU1, LARP4, KBTBD12, CAMK2A, GRM4, MTPN, TNRC6B, MSI1, MTFR1L, HEYL, LDB3, BCL6B, CADM2, MINK1, CELSR2, RBBP5, AQP5,
CAD, SPATS2L, GGCX, IPO9, G3BP2, SMAD2, FADS6, PELI3, POLR2F, UBE2G1, UPK1B, ADAMTS6, APOA5, PGAP2, CELF3, VAPB, GRAMD1A, TP63, IREB2, YRDC, PI4K2B, ZBTB39, SULT4A1, CNTNAP1, CDK3,
DAB2IP, HOXA3, TRAM2, TIA1, RIN2, CHRNA2, CAV1, CACNA1I, SORT1, PCDH1, MYEOV, GRAMD2B, PKNOX1, RTN4RL1, TMEM250, ARMC8, AZI2, STAC, GPAT4, CHL1, SUSD6, TIE1, DIPK1A, ANKRD23, TANC2,
LLGL1, KCNK3, TRADD, NUDT8, NNT, PUF60, SCD, SCARA3, GJA4, KCNJ12, RASGEF1C, RAB43, ADORA2A, CPEB1, KCNC4, KRT77, ZDHHC18, FAM89B, REPIN1, ANAPC11, CADM1, LUC7L2, FBXO30, MED1, EMX1,
USP7, HIVEP2, GPR161, XRRA1, CNNM3, CCBE1, TMEM143, PLPP3, CCM2L, GRID1, ZBTB18, RAP1GAP, SLC71A2, NUFIP2, KCNJ4, NEMP1, CADM3, SH3PXD2A, ZBTB43, RAB14, FGFR1, MAFB, RRM1, BCL7B, PDLIM2,
DAND5, TSHZ2, GALNT17, MMP24, PICK1, TMEM132E, TSKU, EPB41L1, EIF4G1, ZNF609, NANOS2, TBC1D20, MSRB1, CLOCK, THSD7A, PLA2G15, SLC35E1, BCL2L1, BCL2L15, SV2A, GNAI2, STIMATE, AGRN, MAP4K2, ARK2N,
PKD1, SMG6, ATP2A2, NEO1, PRRT2, FAM120C, KIAA0930, RTN2, SACK1A, DCUN1D3, ESRRA, SLC24A4, ISY1-RAB43, LIMK2, CDC42EP2, PITPNA, E2F2, SPRYD3, WDTC1, CBL, AMOTL2, CASKIN1, MAP3K14, VSIR, CD164L2,
RGS7BP, NDOR1, UBALD1, LFNG, RNF169, TEAD1, TAF1, SRM, LUZP1, LIF, GSE1, AK4, ATP8B2, DAGLA, AKAP13, PARD6G, F11R, FAM135B, NHSL3, TMEM229B, SIX4, CDK5R1, PTGR3, MAF, SLC2A6,
WDR91, TNPO1, MAFG, MTUS2, SOX4, PHC2, CCSAP, WNK1, SLC36A1, SYNC, CAPN5, USP22, MIDN, TBC1D24, BMF, MARCHF3, ZBTB7B, SLAIN2, MAPT, SOX6, ACTR2, RND2, WASF2, C16orf54, SERINC5,
PDLIM3, COL19A1, VWA1, RMND5A, TULP4, ANTXR1, ZIC1, BMP8A, FMNL3, TMEM184B, THAP3, PTPRT, ARHGAP31, LASP1, GIGYF1, UHMK1, KMT2D, CHD5, TRIM67, CDC42SE1, MAP3K2, UBE2H, CALN1, SEPTIN3, AKT3,
SLC39A9, NFATC3, ZBTB41, CNP, POU2F1, ANKRD52, CREBZF, SYT2, KIF21B, IGSF9B, MBD2, TRAF3, INKA2, SH3TC2, ABHD2, SMAD3
